TSHZ1 (teashirt zinc finger homeobox 1)
Homo sapiens, ChEA3 tissue library, colon

Content: genes co-expressed with the factor in samples of this tissue

Co-expressed genes (300):
AFF1, TOX, PJA2, MAML3, ARMCX1, NHSL1, NDN, TMEM35A, SEMA6A, NEXMIF, CASZ1, DEPTOR, SPECC1L, BEX4, EPB41L3, PNMA8B, ZSCAN18, ALAD, PDE3A, USP30, ASB2, ZSWIM5, STARD13, GNAO1, RHOU,
SIPA1L3, APP, NR3C2, PDLIM3, TAOK3, RNF38, LRIG1, HERC3, EVC, CSRNP3, PPM1L, ENTPD5, EDIL3, NCAM1, ITM2C, CDC14A, BTBD3, NFIB, CAPN13, MEF2A, SORBS2, GPC6, ZBTB4, PPP1R1A, CUX1,
SETBP1, CNST, SPART, ARB2A, ZFYVE1, ZMIZ1, ZNF423, FMO5, BMP3, MARCKS, ADCY5, PIAS1, RPRM, FAXDC2, MVB12B, NXPE1, PTGER4, ACADM, FAT4, ARHGAP36, PPP1R12B, OGDH, PDLIM1, RNPC3, DPT,
ATP1A2, KCNMA1, AOC3, ADAMTSL1, TPP1, ZZEF1, SATB1, RABGAP1, TCP11L1, PID1, DCTN1, DIP2C-AS1, NXPE4, BOC, MEIS1, ANKFY1, DNAJB5, TRIM3, CSRP1, HTR4, ZNF71, ZNF606, PDE5A, OTUD7A, TMEM72,
SNAP25, MAPK10, STX7, FCGRT, NRXN1, ANKS1A, CNTFR, NACAD, CREBRF, MPDZ, NDNF, MAB21L2, TMEM164, B3GNT8, PRKG1, SMTN, HOXA3, NUDT11, PRDM8, PELI2, JPH2, MTMR3, AP3S2, SLC36A1, RNF146,
NRP2, MOGAT2, CRACD, ARMCX4, ADCYAP1R1, GNG12, ACACB, SGCA, ARHGAP20, CDX2, HS1BP3, CPEB2, WWP2, RNF150, VGLL4, HECTD2, WASL, SLC22A17, DAPK1, NR3C1, DCHS1, GPR160, TMLHE, BRPF3, LDLRAD4,
TCEAL2, ANK3, MAOA, GAB1, CEACAM7, AC009336.19, TCEAL7, GRN, MAN1A1, PDZRN3, ATAT1, PLAGL1, NPTX1, PER3, ACTG2, SCNN1B, MAP6, HAND2, PLXNA2, CAMK1D, BBS1, HTT, PTN, NKX2-3, NGEF,
MYH11, ZFP3, MEF2D, PLPP3, STAM2, TUB, SCUBE2, SPMIP4, PGM5, DPYSL3, NFIA, LRRC19, DCLK2, CAB39L, PLPP6, COG1, FYCO1, THRA, FAM168A, ISX, PRDM2, ZNF25, MYLK, CNR1, C1orf210,
LRCH2, C14orf132, DENND2B, OSBPL1A, SYT2, DSCAML1, ATXN1, POU3F3, MYOCD, ANK2, GUCD1, CRY2, PPARGC1A, TACR2, PIP5K1B, C9orf152, SELENBP1, SLC51B, EFS, ZBTB7A, KANK2, FBXO32, RNF5, POPDC2, ATOH1,
PLPBP, GAB2, PARD3B, SVIL, TUSC1, KLHDC8B, MAP2K5, MARCHF3, PRR15L, GAL3ST2, AUTS2, ACO2, KMT2E, CPT2, FXYD6, VPS35L, BCAS1, NUDT10, DCAF6, PLN, MARF1, ZNRF2, NAP1L3, APBB1, HSPB8,
CNN1, KIAA0408, C1orf21, MS4A12, TAGLN, ABCA1, THRB, OGN, RPRD2, LMOD1, OLFML3, HES5, PLPP1, ISCA1, MATN2, MAPK7, MOCS1, IGF1R, PNCK, CLIP3, SMAD9, TNS1, PHGR1, WBP1, TMEM171,
MINDY1, RP11-255H23.2, TMEM98, GPM6B, PLP1, DOP1A, GPRASP1, ANKS4B, TSPAN7, PABIR1, TMC4, KLF9, SMAP1, MSRB3, KLF5, CRYL1, C22orf39, NDUFS7, GOLPH3, MTM1, DACH1, NSG2, OTOP2, PBX3, TTC33
